Organism: Xenopus tropicalis
Source: Gene Ontology annotations
Aspect: molecular function
Evidence codes: IBA biological aspect of ancestor; IEA electronic annotation; ISS sequence or structural similarity

Genes annotated directly (4):
- ago2 (argonaute 2, RISC catalytic component): enables, ISS; IEA
- dcps (decapping enzyme, scavenger): enables, IEA; IBA
- ncbp2 (nuclear cap binding protein subunit 2): enables, ISS
- ncbp3 (nuclear cap binding subunit 3): enables, IEA; ISS

Genes annotated directly: enables, IBA (6):
- cyfip1 (cytoplasmic FMR1 interacting protein 1)
- eif4e (eukaryotic translation initiation factor 4E)
- eif4e1b (eukaryotic translation initiation factor 4E family member 1B)
- eif4e2 (eukaryotic translation initiation factor 4E family member 2)
- eif4e3 (eukaryotic translation initiation factor 4E family member 3)
- MGC89871

Shown not to apply (1):
- cyfip2 (cytoplasmic FMR1 interacting protein 2): enables, IBA

GO term: RNA 7-methylguanosine cap binding
Binding to a 7-methylguanosine group added cotranscriptionally to the 5' end of RNA molecules transcribed by polymerase II.
Identifier: GO:0000340
Synonyms: RNA m7G cap binding
Parent terms: is a RNA cap binding
